Endomyocardial Fibrosis
Homo sapiens, Comparative Toxicogenomics Database

Identifier: MESH:D004719

Marker or mechanism genes (9):
- TGFB1 (transforming growth factor beta 1): PMID 25450231
- ADRB1 (adrenoceptor beta 1): PMID 14502278
- ACE2 (angiotensin converting enzyme 2): PMID 19221212
- COL3A1 (collagen type III alpha 1 chain): PMID 11300427
- AGT (angiotensinogen): PMID 25139994, 25488910, 27099261, 30703374
- PNPLA2 (patatin like domain 2, triacylglycerol lipase): PMID 35218467
- IGF2R (insulin like growth factor 2 receptor): PMID 30450786, 36462176
- KLF15 (KLF transcription factor 15): PMID 34310909
- SIRT4 (sirtuin 4): PMID 27099261

Therapeutic target genes (4):
- FNDC5 (fibronectin type III domain containing 5): PMID 30703374
- CXCL12 (C-X-C motif chemokine ligand 12): PMID 34310909
- SIRT6 (sirtuin 6): PMID 34713381
- MIR125B2 (microRNA 125b-2): PMID 29122578
